Organism: Homo sapiens
Source: Enrichr library Elsevier Pathway Collection
Set type: genes taking part in a curated pathway
Resource: http://www.transgene.ru/disease-pathways/

Genes (14):
FBXL19, IL12B, IL13, IL23A, IL23R, LCE3B, LCE3C, NFKBIA, NOS2, REL, TNF, TNFAIP3, TNIP1, TYK2

Gene list: Genes with Mutations Associated with Psoriatic Arthritis
